Annexins in Inflammation Resolution
Homo sapiens, Enrichr library Elsevier Pathway Collection

Set type: genes taking part in a curated pathway
Resource: http://www.transgene.ru/disease-pathways/

Genes (11):
ACTG1, ANXA1, ANXA2, ANXA5, ARF6, FPR2, IL6, ITPR1, PLCB1, PLD1, PLG
